Organism: Caenorhabditis elegans
Source: Gene Ontology annotations
Aspect: molecular function
Evidence codes: EXP inferred from experiment; IBA biological aspect of ancestor; IDA direct assay; IEA electronic annotation

Genes annotated directly (1):
- prmt-1 (Protein arginine N-methyltransferase 1): enables, IDA (has input daf-16) PMID:21531333; EXP PMID:24140420; IDA PMID:29361115; IDA (has input skn-1) PMID:30682707; 2 more

GO term: protein-arginine omega-N asymmetric methyltransferase activity
Catalysis of the addition of a second methyl group to methylated peptidyl-arginine. Methylation is on the same terminal nitrogen (omega nitrogen) residue that was previously methylated, resulting in asymmetrical peptidyl-N(omega),N(omega)-dimethylated arginine residues.
Identifier: GO:0035242
Synonyms: protein arginine omega-N asymmetric methylase activity; protein arginine omega-N asymmetric methyltransferase activity
Parent terms: is a protein-arginine N-methyltransferase activity
